Organism: Drosophila melanogaster
Source: Gene Ontology annotations
Aspect: molecular function
Further genes annotated only to more specific terms: 1890
Evidence codes: EXP inferred from experiment; IBA biological aspect of ancestor; IEA electronic annotation; IMP mutant phenotype; ISM sequence model; ISS sequence or structural similarity; NAS non-traceable author statement

Genes annotated directly (10):
- Chrac-16 (Chromatin accessibility complex 16kD protein): enables, EXP PMID:16260604
- gfzf (GST-containing FLYWCH zinc-finger protein): enables, ISS PMID:15527965
- Surf6 (Surfeit 6): enables, ISS
- AGO1 (Argonaute-1): enables, IMP PMID:30503771; IEA
- Trl (Trithorax-like): enables, EXP PMID:9878427
- CG44249 (uncharacterized protein): enables, IEA; ISM
- brk (brinker): enables, EXP PMID:16876822
- mbl (muscleblind): enables, NAS PMID:9334280
- yps (ypsilon schachtel): enables, IEA; IBA
- hang (hangover): enables, NAS PMID:16094367; IEA

Genes annotated directly: enables, IEA (379):
abs, Achl, Acn, AGO2, AGO3, ais, AlaRS, AlaRS-m, AsnRS, AsnRS-m, AspRS, AspRS-m, ath, aub, B52, barc, bel, BicC, Blm, bol, BoYb, Brr2, bru1, bru2, bru3,
Caper, caz, Cbp20, CG10053, CG10077, CG10214, CG10333, CG10384, CG10466, CG10492, CG1074, CG10802, CG10948, CG10993, CG11180, CG11263, CG11360, CG11403, CG11454, CG11586, CG11726, CG11839, CG12129, CG12288, CG1231,
CG12863, CG12877, CG12917, CG1316, CG13690, CG14062, CG14118, CG14120, CG1421, CG14230, CG14414, CG14443, CG14478, CG14506, CG14628, CG14641, CG14718, CG14891, CG15390, CG15561, CG1582, CG17187, CG17806, CG17807, CG18178,
CG18259, CG18823, CG2162, CG2608, CG2790, CG2931, CG31140, CG31156, CG31301, CG31550, CG3165, CG3224, CG32344, CG32533, CG32706, CG32708, CG3294, CG33346, CG3335, CG34231, CG34334, CG34354, CG3594, CG3808, CG3819,
CG3918, CG3927, CG4021, CG40813, CG4119, CG41562, CG42458, CG4291, CG4570, CG4612, CG4622, CG46506, CG46507, CG46509, CG46510, CG46511, CG46512, CG46519, CG46521, CG4709, CG4806, CG4887, CG4896, CG5516, CG5800,
CG5808, CG6418, CG6769, CG6833, CG6839, CG6937, CG6961, CG6999, CG7483, CG7544, CG7878, CG7879, CG7903, CG8079, CG8089, CG8117, CG8152, CG8611, CG8833, CG8915, CG9107, CG9143, CG9154, CG9346, CG9630,
CG9705, chif, Clp, Cmtr1, CNBP, Cnot4, cocoon, cpo, Cpsf160, Cpsf6, CstF64, cyp33, Dap160, dbe, dbf, Dbp21E2, Dbp45A, Dbp73D, Dbp80, Dcr-1, Dcr-2, Ddx1, Ddx56, Dhx15, Dp1,
egl, eIF2alpha, eIF3b, eIF3g1, eIF3g2, eIF4A, eIF4B, eIF4H1, eIF4H2, elav, enc, EndoG, Exd2, exu, Fancm, Fmr1, fne, fus, fz3, Gem3, glo, gw, Hel25E, HemK1, HemK2,
heph, hfp, HnRNP-K, how, Hrb27C, Hrb87F, Hrb98DE, Imp, Isha, kz, l(1)G0004, l(2)37Cb, La, lark, Larp4B, Larp7, lin-28, LS2, LysRS, maca, mahe, MAN1, Marf1, mask, mbm,
me31B, Mettl4, Mettl5, mle, mod, msi, mTerf3, mTerf5, Mtr4, mTTF, mub, mus301, mxt, Nbr, Nelf-E, Neos, nito, Nnk, noi, nonA, nonA-l, nsr, Nup35, obe, orb,
orb2, pAbp, Pabp2, PAN2, papi, pcm, pdm2, pea, pic, pit, piwi, PNPase, Pof, PolA1, PolD1, PolE1, PolQ, Polr1H, Polr2G, Polr2I, Polr3K, PolZ1, Pop2, prage, Prp16,
Prp5, ps, Psi, pths, qkr54B, qkr58E-1, qkr58E-2, qkr58E-3, Rat1, Rb97D, Rbfox1, Rbp1, Rbp1-like, Rbp4, Rbp6, Rbp9, RecQ4, RecQ5, Ref1, Ref2, Rexo5, Rhau, rin, Rm62, rnh1,
Rnp4F, RnpS1, Rox8, RPA1, Rpp20, Rpp25, RpS18, Rrp5, Rrp6, Rs1, Rsf1, Rtel1, rump, Saf-B, sbr, SC35, scaf6, Secp43, Set1, SF1, SF2, Sf3a2, Sf3b3, Sf3b6, shep,
shn, Sid, sip1, SLIRP1, SLIRP2, sm, snama, snf, Snp, snRNP-U1-70K, snRNP-U1-C, Son, spen, Spf45, spn-E, spoon, Spt6, Spx, sqd, sra, srl, Srp54, ssx, stc, swm,
Sxl, Synj, Syp, TBPH, Tengl1, Tengl2, Tengl3, Tengl4, TfIIS, tra2, trsn, trv, Tsen15, Tsen2, Tsen34, tst, tsu, tut, U2af38, U2af50, Unr, Upf3, vas, WRNexo, x16,
xmas, Xpd, Zcchc7, Zn72D

GO term: nucleic acid binding
Binding to a nucleic acid.
Identifier: GO:0003676
Parent terms: is a binding
Child terms with annotated genes: transcription regulatory region nucleic acid binding (542); DNA binding (1078); RNA binding (1134); DNA/RNA hybrid binding (1); annealing activity (3)
